# RNA degradation pathway

Organism: Rattus norvegicus
Source: Rat Genome Database Pathway Ontology annotations
Evidence codes: IEA electronic annotation

The turnover of RNA molecules produced by the three eukaryotic polymerases and those resulting from their processing and/or assembly. It includes the degradation of defective molecules, of excess molecules, or of defective components by the RNA surveillance or decay pathway.

Genes annotated directly: IEA from KEGG (65):
- Btg1 (BTG anti-proliferation factor 1)
- Btg1c (BTG anti-proliferation factor 1C)
- Btg2 (BTG anti-proliferation factor 2)
- Btg3 (BTG anti-proliferation factor 3)
- Btg4 (BTG anti-proliferation factor 4)
- C1d (C1D nuclear receptor corepressor)
- Cnot1 (CCR4-NOT transcription complex, subunit 1)
- Cnot10 (CCR4-NOT transcription complex, subunit 10)
- Cnot2 (CCR4-NOT transcription complex, subunit 2)
- Cnot3 (CCR4-NOT transcription complex, subunit 3)
- Cnot4 (CCR4-NOT transcription complex, subunit 4)
- Cnot6 (CCR4-NOT transcription complex, subunit 6)
- Cnot6l (CCR4-NOT transcription complex, subunit 6-like)
- Cnot7 (CCR4-NOT transcription complex, subunit 7)
- Cnot8 (CCR4-NOT transcription complex, subunit 8)
- Cnot9 (CCR4-NOT transcription complex subunit 9)
- Dcp1a (decapping mRNA 1A)
- Dcp1b (decapping mRNA 1B)
- Dcp2 (decapping mRNA 2)
- Dcps (decapping enzyme, scavenger)
- Dhx36 (DEAH-box helicase 36)
- Dis3 (DIS3 exosome endoribonuclease and 3'-5' exoribonuclease)
- Edc4 (enhancer of mRNA decapping 4)
- Eno1 (enolase 1)
- Eno2 (enolase 2)
- Eno3 (enolase 3)
- Exosc2 (exosome component 2)
- Exosc3 (exosome component 3)
- Exosc4 (exosome component 4)
- Exosc5 (exosome component 5)
- Exosc6 (exosome component 6)
- Exosc7 (exosome component 7)
- Exosc8 (exosome component 8)
- Exosc9 (exosome component 9)
- Hspa9 (heat shock protein family A (Hsp70) member 9)
- Hspd1 (heat shock protein family D (Hsp60) member 1)
- Lsm1 (LSM1 homolog, mRNA degradation associated)
- Lsm2 (LSM2 homolog, U6 small nuclear RNA and mRNA degradation associated)
- Lsm3 (LSM3 homolog, U6 small nuclear RNA and mRNA degradation associated)
- Lsm4 (LSM4 homolog, U6 small nuclear RNA and mRNA degradation associated)
- Lsm5 (LSM5 homolog, U6 small nuclear RNA and mRNA degradation associated)
- Lsm6 (LSM6 homolog, U6 small nuclear RNA and mRNA degradation associated)
- Lsm7 (LSM7 homolog, U6 small nuclear RNA and mRNA degradation associated)
- Mphosph6-ps1 (M phase phosphoprotein 6, pseudogene)
- Mtrex (Mtr4 exosome RNA helicase)
- Pabpc1 (poly(A) binding protein, cytoplasmic 1)
- Pabpc1l (poly(A) binding protein, cytoplasmic 1-like)
- Pabpc1l2a (poly(A) binding protein, cytoplasmic 1-like 2A)
- Pabpc2 (poly(A) binding protein, cytoplasmic 2)
- Pabpc4 (poly(A) binding protein, cytoplasmic 4)
- Pabpc4l (poly(A) binding protein, cytoplasmic 4-like)
- Pabpc5 (poly A binding protein, cytoplasmic 5)
- Pan2 (poly(A) specific ribonuclease subunit PAN2)
- Pan3 (poly(A) specific ribonuclease subunit PAN3)
- Parn (poly(A)-specific ribonuclease)
- Patl1 (PAT1 homolog 1, processing body mRNA decay factor)
- Pnpt1 (polyribonucleotide nucleotidyltransferase 1)
- Skic2 (SKI2 subunit of superkiller complex)
- Skic3 (SKI3 subunit of superkiller complex)
- Skic8 (SKI8 subunit of superkiller complex)
- Tob1 (transducer of ErbB-2.1)
- Tob2 (transducer of ERBB2, 2)
- Xrn1 (5'-3' exoribonuclease 1)
- Xrn2 (5'-3' exoribonuclease 2)
- Zcchc7 (zinc finger CCHC-type containing 7)

Further genes annotated to more specific terms (72):
- Acin1 (apoptotic chromatin condensation inducer 1)
- Alyref (Aly/REF export factor)
- Casc3 (CASC3 exon junction complex subunit)
- Clp1 (cleavage factor polyribonucleotide kinase subunit 1)
- Cpsf1 (cleavage and polyadenylation specific factor 1)
- Cpsf2 (cleavage and polyadenylation specific factor 2)
- Cpsf3 (cleavage and polyadenylation specific factor 3)
- Cpsf4 (cleavage and polyadenylation specific factor 4)
- Cpsf6 (cleavage and polyadenylation specific factor 6)
- Cpsf7 (cleavage and polyadenylation specific factor 7)
- Cstf1 (cleavage stimulation factor subunit 1)
- Cstf2 (cleavage stimulation factor subunit 2)
- Cstf2t (cleavage stimulation factor subunit 2, tau variant)
- Cstf3 (cleavage stimulation factor subunit 3)
- Dazap1 (DAZ associated protein 1)
- Eif4a3 (eukaryotic translation initiation factor 4A3)
- Etf1 (eukaryotic translation termination factor 1)
- Fip1l1 (factor interacting with PAPOLA and CPSF1)
- Gspt1 (G1 to S phase transition 1)
- Gspt2 (G1 to S phase transition 2)
- Hbs1l (HBS1-like translational GTPase)
- Magoh (mago homolog, exon junction complex subunit)
- Magohb (mago homolog B, exon junction complex subunit)
- Msi1 (musashi RNA-binding protein 1)
- Msi2 (musashi RNA-binding protein 2)
- Ncbp1 (nuclear cap binding protein subunit 1)
- Nudt21 (nudix hydrolase 21)
- Nxf1 (nuclear RNA export factor 1)
- Nxf3 (nuclear RNA export factor 3)
- Nxf7 (nuclear RNA export factor 7)
- Nxt1 (nuclear transport factor 2-like export factor 1)
- Nxt2 (nuclear transport factor 2-like export factor 2)
- Pabpn1 (poly(A) binding protein, nuclear 1)
- Pabpn1l (PABPN1 like)
- Papola (poly (A) polymerase alpha)
- Papolb (poly(A) polymerase beta)
- Papolg (poly(A) polymerase gamma)
- Pcf11 (PCF11 cleavage and polyadenylation factor subunit)
- Pelo (pelota mRNA surveillance and ribosome rescue factor)
- Pigz (phosphatidylinositol glycan anchor biosynthesis, class Z)
- Pnn (pinin, desmosome associated protein)
- Ppp2ca (protein phosphatase 2 catalytic subunit alpha)
- Ppp2cb (protein phosphatase 2 catalytic subunit beta)
- Ppp2r1a (protein phosphatase 2 scaffold subunit A alpha)
- Ppp2r1b (protein phosphatase 2 scaffold subunit A beta)
- Ppp2r2a (protein phosphatase 2, regulatory subunit B, alpha)
- Ppp2r2b (protein phosphatase 2, regulatory subunit B, beta)
- Ppp2r2c (protein phosphatase 2, regulatory subunit B, gamma)
- Ppp2r2d (protein phosphatase 2, regulatory subunit B, delta)
- Ppp2r3a (protein phosphatase 2, regulatory subunit B'', alpha)
- Ppp2r3c (protein phosphatase 2, regulatory subunit B'', gamma)
- Ppp2r5a (protein phosphatase 2, regulatory subunit B', alpha)
- Ppp2r5b (protein phosphatase 2, regulatory subunit B', beta)
- Ppp2r5c (protein phosphatase 2, regulatory subunit B', gamma)
- Ppp2r5d (protein phosphatase 2, regulatory subunit B', delta)
- Ppp2r5e (protein phosphatase 2 regulatory subunit B', epsilon)
- Pym1 (PYM1 exon junction complex associated factor)
- Rbm8a (RNA binding motif protein 8A)
- Rngtt (RNA guanylyltransferase and 5'-phosphatase)
- Rnmt (RNA (guanine-7-) methyltransferase)
- Rnps1 (RNA binding protein with serine rich domain 1)
- Sap18 (Sin3A associated protein 18)
- Sap18-ps1 (Sin3A associated protein 18, pseudogene 1)
- Smg5 (SMG5 nonsense mediated mRNA decay factor)
- Smg5l1 (Smg5 nonsense mediated mRNA decay factor like 1)
- Smg6 (SMG6 nonsense mediated mRNA decay factor)
- Smg7 (SMG7 nonsense mediated mRNA decay factor)
- Srrm1 (serine and arginine repetitive matrix 1)
- Sympk (symplekin scaffold protein)
- Upf2 (UPF2, regulator of nonsense mediated mRNA decay)
- Upf3a (UPF3A, regulator of nonsense mediated mRNA decay)
- Upf3b (UPF3B, regulator of nonsense mediated mRNA decay)

Identifier: PW:0001161
Parent terms: is a RNA processing pathway
Child terms with annotated genes: mRNA decay pathway (79)
